Organism: Rattus norvegicus
Source: Gene Ontology annotations
Aspect: molecular function
Evidence codes: IBA biological aspect of ancestor; IEA electronic annotation; ISO sequence orthology; ISS sequence or structural similarity

Genes annotated directly (2):
- Rbp1 (retinol binding protein 1): enables, ISS; IBA; ISO
- Cyp2w1 (cytochrome P450, family 2, subfamily w, polypeptide 1): enables, IEA; ISO

GO term: all-trans-retinol binding
Binding to all-trans-retinol.
Identifier: GO:1904768
Parent terms: is a retinol binding
